cellular response to light stimulus
Homo sapiens, Harmonizome dataset GO Biological Process Annotations 2025

Any process that results in a change in state or activity of a cell (in terms of movement, secretion, enzyme production, gene expression, etc.) as a result of a light stimulus, electromagnetic radiation of wavelengths classified as infrared, visible or ultraviolet light. (Gene Ontology, GO_0071482)

Link: http://amigo.geneontology.org/amigo/term/GO:0071482
Set type: biological process
Association: gene-biological process associations from curated gene annotations
Measurement: association by literature curation

Genes (63):
ATF4, AURKB, BAK1, BMF, CASP9, COPS9, CREBBP, CUL4A, CUL4B, DDB1, DDB2, DHX36, EIF2AK4, EIF2S1, EP300, ERCC4, FBXW7, GPR52, GPR88, GRK1, INO80, KDM1A, MAPK13, METTL3, MINDY4,
MYC, N4BP1, NEDD4, NOC2L, NPM1, NSMCE3, OPN1LW, OPN1MW3, OPN1SW, OPN3, OPN4, OPN5, PARP1, PCNA, POLD1, POLK, PRKCD, PTPRK, RBX1, RGL4, RHBDD1, RHNO1, RHOD, RNF7, RPL26,
RRH, RUVBL2, SDE2, SERPINA2, SMPD1, TAF1, TMEM161A, TP53, TRIAP1, TRPM1, USP28, YY1, ZBTB1
